# cardiac septum development

Organism: Canis lupus familiaris
Source: Gene Ontology annotations
Aspect: biological process
Evidence codes: IEA electronic annotation

The progression of a cardiac septum over time, from its initial formation to the mature structure.

Genes annotated directly (3):
- TBX20 (T-box transcription factor 20): involved in, IEA
- SMAD4 (SMAD family member 4): involved in, IEA
- GATA4 (GATA binding protein 4): involved in, IEA

Further genes annotated to more specific terms (41):
ADAMTS19, PROX1, SLIT3, BMP4, FGF8, GATA3, MAML1, BMPR1A, HEYL, NOTCH2, TGFBR2, GJA5, STRA6, CITED2, SOX4, ZFPM2, ACVR1, TGFB2, WNT5A, DAND5, WNT11, BMPR2, SMAD7, GATA6, NOG,
ZFPM1, BMP7, ISL1, NRP2, SOX11, JAG1, TBX5, HEY2, ID2, HAND1, SEMA3C, TBX2, NOTCH1, NPHP3, ENG, SMAD6

Identifier: GO:0003279
Synonyms: heart septum development
Parent terms: is a animal gross anatomical part developmental process; part of cardiac chamber development
Child terms with annotated genes: ventricular septum development (29); atrial septum development (15); cardiac septum cell differentiation (3); cardiac septum morphogenesis (35)
